Elevated expression in Respiratory ionocytes (cell type)
Homo sapiens, Human Protein Atlas

Genes (163):
- ACKR3: (cell type enhanced, 73.7 nCPM)
- ADARB2 (adenosine deaminase RNA specific B2 (inactive)): (cell type enhanced, 370.8 nCPM)
- ADGRF1: (cell type enhanced, 142.2 nCPM)
- ADGRF5: (cell type enhanced, 312.4 nCPM)
- ADRA2B: (cell type enhanced, 5.1 nCPM)
- ADRB1: (cell type enhanced, 43.2 nCPM)
- AKT1S1: (cell type enhanced, 5.1 nCPM)
- AMACR: (cell type enhanced, 15.2 nCPM)
- APELA: (cell type enhanced, 10.2 nCPM)
- APOBEC3D: (cell type enhanced, 2.5 nCPM)
- ARHGAP18: (cell type enhanced, 769.6 nCPM)
- ASCL3: (group enriched, 817.9 nCPM)
- ASCL4: (cell type enhanced, 5.1 nCPM)
- ASIC2 (acid sensing ion channel subunit 2): (cell type enhanced, 312.4 nCPM)
- ATP6V0A4: (cell type enhanced, 203.2 nCPM)
- ATP6V0B: (cell type enhanced, 1325.9 nCPM)
- ATP6V0D2: (cell type enhanced, 154.9 nCPM)
- ATP6V1A: (cell type enhanced, 612.2 nCPM)
- ATP6V1C2: (cell type enhanced, 261.6 nCPM)
- ATP6V1G3 (ATPase H+ transporting V1 subunit G3): (cell type enhanced, 66.0 nCPM)
- ATP7A: (cell type enhanced, 20.3 nCPM)
- B3GNT2: (cell type enhanced, 175.3 nCPM)
- BCL2 (BCL2 apoptosis regulator): (cell type enhanced, 901.7 nCPM)
- BEND3 (BEN domain containing 3): (cell type enhanced, 12.7 nCPM)
- BEST3: (cell type enhanced, 66.0 nCPM)
- BSND: (cell type enhanced, 111.8 nCPM)
- C11orf16: (cell type enhanced, 236.2 nCPM)
- C9orf152: (cell type enhanced, 48.3 nCPM)
- CACNB3: (cell type enhanced, 38.1 nCPM)
- CD40LG: (cell type enhanced, 5.1 nCPM)
- CD9: (cell type enhanced, 2532.4 nCPM)
- CDH22: (cell type enhanced, 45.7 nCPM)
- CFTR: (cell type enhanced, 767.1 nCPM)
- CHAC2: (cell type enhanced, 30.5 nCPM)
- CIPC: (cell type enhanced, 2.5 nCPM)
- CLCNKA: (cell type enhanced, 40.6 nCPM)
- CLCNKB: (group enriched, 243.8 nCPM)
- CLDN25: (cell type enriched, 55.9 nCPM)
- CLN5: (cell type enhanced, 5.1 nCPM)
- CLNK: (cell type enhanced, 1051.6 nCPM)
- COMMD7: (cell type enhanced, 2.5 nCPM)
- CSPG5: (cell type enhanced, 55.9 nCPM)
- CYP26A1: (cell type enhanced, 53.3 nCPM)
- DDX4: (cell type enhanced, 109.2 nCPM)
- DGKI: (cell type enhanced, 2131.1 nCPM)
- DHCR24: (cell type enhanced, 251.5 nCPM)
- DHCR7: (cell type enhanced, 121.9 nCPM)
- DMRT2: (cell type enhanced, 144.8 nCPM)
- DMRTA2 (DMRT like family A2): (cell type enhanced, 5.1 nCPM)
- DNASE1L2: (cell type enhanced, 2.5 nCPM)
- DNLZ: (cell type enhanced, 5.1 nCPM)
- EDNRA: (cell type enhanced, 55.9 nCPM)
- ENC1: (cell type enhanced, 94.0 nCPM)
- ENSG00000258881: (cell type enhanced, 17.8 nCPM)
- ENSG00000285471: (cell type enhanced, 5.1 nCPM)
- EYA2: (cell type enhanced, 497.8 nCPM)
- FAM131C: (cell type enhanced, 68.6 nCPM)
- FAM24B: (cell type enhanced, 45.7 nCPM)
- FAM43A: (cell type enhanced, 101.6 nCPM)
- FNDC10: (cell type enhanced, 15.2 nCPM)
- FOLR3: (cell type enhanced, 15.2 nCPM)
- FOXD1: (cell type enhanced, 10.2 nCPM)
- FOXI1: (group enriched, 190.5 nCPM)
- FOXI2: (group enriched, 17.8 nCPM)
- FYB2: (cell type enhanced, 561.4 nCPM)
- FZD7: (cell type enhanced, 30.5 nCPM)
- GABRB2: (group enriched, 558.8 nCPM)
- GOLM1: (cell type enhanced, 607.1 nCPM)
- GPER1 (G protein-coupled estrogen receptor 1): (cell type enhanced, 35.6 nCPM)
- GPHB5: (cell type enhanced, 2.5 nCPM)
- GRP: (cell type enhanced, 2.5 nCPM)
- HEPACAM2: (cell type enhanced, 340.4 nCPM)
- HES6: (cell type enhanced, 355.6 nCPM)
- HMGB3 (high mobility group box 3): (cell type enhanced, 281.9 nCPM)
- IGF1: (cell type enhanced, 701.1 nCPM)
- IRX5 (iroquois homeobox 5): (cell type enhanced, 35.6 nCPM)
- ITIH5: (cell type enhanced, 149.9 nCPM)
- ITPR2: (cell type enhanced, 1376.7 nCPM)
- JAM3: (cell type enhanced, 188.0 nCPM)
- KCNH1: (cell type enriched, 609.6 nCPM)
- KCNJ12: (cell type enhanced, 15.2 nCPM)
- KCTD8: (cell type enhanced, 266.7 nCPM)
- KIT: (cell type enhanced, 396.2 nCPM)
- KITLG (KIT ligand): (cell type enhanced, 188.0 nCPM)
- KRTAP5-11 (keratin associated protein 5-11): (cell type enhanced, 2.5 nCPM)
- LHFPL7: (cell type enhanced, 5.1 nCPM)
- LPAR1: (cell type enhanced, 213.4 nCPM)
- LRGUK: (cell type enhanced, 114.3 nCPM)
- LTBP2: (cell type enhanced, 81.3 nCPM)
- LY6G5C: (cell type enhanced, 2.5 nCPM)
- LY6L: (cell type enriched, 10.2 nCPM)
- LYPD6B: (cell type enhanced, 167.6 nCPM)
- MAB21L3: (cell type enhanced, 38.1 nCPM)
- MAGEF1: (cell type enhanced, 127.0 nCPM)
- MEX3A: (cell type enhanced, 30.5 nCPM)
- MFSD6L: (cell type enhanced, 61.0 nCPM)
- MINDY4B: (cell type enhanced, 2.5 nCPM)
- MUC20: (cell type enhanced, 15.2 nCPM)
- MYMX: (cell type enhanced, 5.1 nCPM)
- NCALD: (cell type enhanced, 774.7 nCPM)
- NGFR: (cell type enhanced, 76.2 nCPM)
- NKX2-8: (cell type enhanced, 10.2 nCPM)
- NPIPA6: (cell type enhanced, 2.5 nCPM)
- NTN1: (cell type enhanced, 264.2 nCPM)
- NXPH2: (cell type enhanced, 76.2 nCPM)
- OLFM3: (cell type enhanced, 121.9 nCPM)
- OR1L8: (cell type enhanced, 2.5 nCPM)
- ORAI3 (ORAI calcium release-activated calcium modulator 3): (cell type enhanced, 5.1 nCPM)
- OTX1: (cell type enhanced, 12.7 nCPM)
- OVOL3 (ovo like zinc finger 3): (cell type enhanced, 5.1 nCPM)
- PACRG: (cell type enhanced, 825.5 nCPM)
- PCDH19: (cell type enhanced, 20.3 nCPM)
- PCDHB3: (cell type enhanced, 2.5 nCPM)
- PCDHB4: (cell type enhanced, 10.2 nCPM)
- PDE1C: (cell type enhanced, 1851.7 nCPM)
- PKD2L1: (cell type enhanced, 10.2 nCPM)
- PNMA6A: (cell type enhanced, 17.8 nCPM)
- POSTN: (cell type enhanced, 734.1 nCPM)
- POU5F1B: (cell type enhanced, 2.5 nCPM)
- PROX1: (cell type enhanced, 177.8 nCPM)
- PTGER3: (cell type enhanced, 231.1 nCPM)
- RARRES2: (cell type enhanced, 889.0 nCPM)
- RASSF6: (cell type enhanced, 307.3 nCPM)
- RET (ret proto-oncogene): (cell type enhanced, 86.4 nCPM)
- RIPK3: (cell type enhanced, 2.5 nCPM)
- RIPPLY3 (ripply transcriptional repressor 3): (cell type enhanced, 2.5 nCPM)
- RLN1: (cell type enhanced, 2.5 nCPM)
- RNF228: (cell type enhanced, 2.5 nCPM)
- ROR1: (cell type enhanced, 350.5 nCPM)
- SCD: (cell type enhanced, 188.0 nCPM)
- SCIN: (cell type enhanced, 172.7 nCPM)
- SCN9A: (cell type enhanced, 243.8 nCPM)
- SCNN1B: (cell type enhanced, 718.8 nCPM)
- SCNN1G: (cell type enhanced, 142.2 nCPM)
- SEC11C: (cell type enhanced, 807.7 nCPM)
- SEMA3C: (cell type enhanced, 1008.4 nCPM)
- SERPINI2: (cell type enhanced, 127.0 nCPM)
- SHISA2: (cell type enhanced, 58.4 nCPM)
- SIX2: (cell type enhanced, 17.8 nCPM)
- SLC22A13: (cell type enhanced, 5.1 nCPM)
- SLC35F3: (cell type enhanced, 287.0 nCPM)
- SLC6A4: (cell type enhanced, 35.6 nCPM)
- SLC9A2: (cell type enhanced, 86.4 nCPM)
- SP9: (cell type enhanced, 5.1 nCPM)
- SRARP (steroid receptor associated and regulated protein): (group enriched, 63.5 nCPM)
- ST8SIA6: (cell type enhanced, 182.9 nCPM)
- STAP1: (cell type enhanced, 1206.5 nCPM)
- SUCNR1 (succinate receptor 1): (cell type enhanced, 25.4 nCPM)
- SULT1C3 (sulfotransferase family 1C member 3): (cell type enhanced, 2.5 nCPM)
- SYT17: (cell type enhanced, 137.2 nCPM)
- TERT: (cell type enhanced, 2.5 nCPM)
- TFCP2L1: (cell type enhanced, 1066.8 nCPM)
- TMEM171: (cell type enhanced, 30.5 nCPM)
- TMEM61: (cell type enhanced, 355.6 nCPM)
- TMPRSS13: (cell type enhanced, 30.5 nCPM)
- TMTC3: (cell type enhanced, 170.2 nCPM)
- TP53I3: (cell type enhanced, 170.2 nCPM)
- TWSG1: (cell type enhanced, 185.4 nCPM)
- WFIKKN1: (cell type enhanced, 5.1 nCPM)
- XKR4: (cell type enhanced, 297.2 nCPM)
- ZNF286A: (cell type enhanced, 2.5 nCPM)
- ZNF501: (cell type enhanced, 2.5 nCPM)
- ZNF653: (cell type enhanced, 2.5 nCPM)
